Organism: Gallus gallus
Source: Gene Ontology annotations
Aspect: biological process
Evidence codes: IEA electronic annotation

Genes annotated directly (1):
- SRGAP2 (SLIT-ROBO Rho GTPase activating protein 2): involved in, IEA

GO term: extension of a leading process involved in cell motility in cerebral cortex radial glia guided migration
The rearrangements of the microtubule cytoskeleton that result in the extension of a leading process, where this process is involved in the movement of cells along radial glial cells.
Identifier: GO:0021816
Parent terms: is a modulation of microtubule cytoskeleton involved in cerebral cortex radial glia guided migration; is a pseudopodium assembly
